Organism: Mus musculus
Source: miEAA, GO Annotations indirect mature

microRNAs (4):
mmu-miR-34b-5p, mmu-miR-541-5p, mmu-miR-34c-5p, mmu-miR-34a-5p

microRNA set: regulation of protein localization to adherens junction (GO:1904702)
